MAPK13
Homo sapiens, Harmonizome dataset PhosphoSitePlus Substrates of Kinases

mitogen-activated protein kinase 13. This gene encodes a member of the mitogen-activated protein (MAP) kinase family. MAP kinases act as an integration point for multiple biochemical signals, and are involved in a wide variety of cellular processes such as proliferation, differentiation, transcription regulation and development. The encoded protein is a p38 MAP kinase and is activated by proinflammatory cytokines and cellular stress. Substrates of the encoded protein include the transcription factor ATF2 and the microtubule dynamics regulator stathmin. Alternatively spliced transcript variants have been observed for this gene. [provided by RefSeq, Jul 2012] (NCBI Entrez Gene Database, 5603)

Link: http://www.ncbi.nlm.nih.gov/gene/5603
Set type: kinase
Association: substrate-kinase associations from low-throughput or high-throughput phosphoproteomics data
Measurement: association by data aggregation

Genes (5):
CCND3, EEF2K, MAPT, PRKD1, STMN1
